# EHMT2 (euchromatic histone lysine methyltransferase 2) (part 2 of 3)

Organism: Homo sapiens
Source: TFLink, small- and large-scale evidence

Targets, continued:
GPX3, GRAMD1B, GRAMD1C, GRAMD4, GRAP2, GRB10, GRB14, GRB2, GREB1L, GRHL1, GRHL2, GRHPR, GRIA2, GRID2, GRIFIN, GRIK4, GRIN1, GRIP1, GRIPAP1, GRK3, GRK4, GRK6, GRM1, GRM2, GRM3,
GRM7, GRM8, GRN, GRPEL2, GRSF1, GRTP1, GRWD1, GSAP, GSDMC, GSDMD, GSE1, GSK3B, GSN, GSPT1, GSPT2, GSR, GSTA3, GSTA4, GSTCD, GSTK1, GSTO1, GSTO2, GSTP1, GSX1, GTF2A1,
GTF2A2, GTF2F2, GTF2H2C, GTF2H3, GTF2H4, GTF2H5, GTF2I, GTF2IRD1, GTF3A, GTF3C1, GTF3C3, GTF3C4, GTF3C5, GTF3C6, GTPBP1, GTPBP10, GTPBP2, GTPBP3, GTPBP4, GTPBP6, GTPBP8, GTSF1, GUCD1, GUCY1A2, GUCY2C,
GUK1, GULP1, GVQW3, GXYLT1, GYG1, GYS1, GZF1, H1-0, H1-4, H2AC11, H2AC25, H2AX, H2AZ2, H2BC15, H2BC17, H2BC26, H2BC4, H2BC5, H3-3A, H3C1, H4C1, H6PD, HACD1, HACD2, HACD3,
HACL2, HADH, HADHA, HADHB, HAGH, HAL, HAP1, HARBI1, HARS1, HARS2, HASPIN, HAT1, HAUS1, HAUS2, HAUS4, HAUS5, HAUS7, HAUS8, HBD, HBEGF, HBP1, HBS1L, HCFC1, HCFC1R1, HCFC2,
HCN1, HDAC1, HDAC11, HDAC2, HDAC3, HDAC4, HDAC5, HDAC7, HDAC8, HDAC9, HDDC2, HDDC3, HDGF, HDGFL2, HDGFL3, HDLBP, HEATR5A, HEATR6, HECA, HECTD2, HECTD3, HECTD4, HELQ, HELZ, HEMGN,
HEMK1, HEMK2, HENMT1, HERC1, HERC3, HERC4, HERC6, HERPUD1, HES1, HES4, HESX1, HEXA, HEXD, HEXIM2, HEY1, HEYL, HFM1, HGH1, HGS, HHAT, HHATL, HHIP, HHIPL2, HIBADH, HIBCH,
HID1, HIF1A, HIF1AN, HIF3A, HIGD2B, HIKESHI, HILPDA, HINT1, HINT2, HIP1, HIPK1, HIPK3, HIRA, HIRIP3, HIVEP1, HIVEP2, HJV, HK1, HLA-DMB, HLA-DPA1, HLA-DPB1, HLCS, HLF, HLTF, HM13,
HMBOX1, HMCES, HMCN1, HMG20A, HMGA1, HMGA2, HMGB1, HMGB2, HMGB3, HMGCL, HMGCS1, HMGCS2, HMGN2, HMGN3, HMGN4, HMGXB3, HMGXB4, HMOX1, HMOX2, HMSD, HNRNPA0, HNRNPA1, HNRNPA3, HNRNPAB, HNRNPC,
HNRNPF, HNRNPH1, HNRNPH3, HNRNPK, HNRNPL, HNRNPLL, HNRNPM, HNRNPR, HNRNPU, HOMER2, HOMEZ, HOOK1, HOOK2, HOOK3, HORMAD1, HOXA1, HOXA13, HOXA6, HOXA7, HOXB3, HOXB9, HOXC10, HOXC13, HOXC9, HOXD1,
HOXD8, HP1BP3, HPCAL4, HPF1, HPS1, HPS3, HPS4, HPS6, HRAS, HRH3, HRH4, HROB, HS2ST1, HS3ST1, HS3ST2, HS3ST3A1, HS3ST5, HS6ST1, HS6ST3, HSBP1, HSCB, HSD11B1, HSD11B1L, HSD11B2, HSD17B14,
HSD17B4, HSD17B6, HSD3B7, HSDL1, HSDL2, HSF1, HSF2, HSF2BP, HSF4, HSP90AA1, HSP90AB1, HSP90B1, HSPA14, HSPA1A, HSPA1B, HSPA2, HSPA4, HSPA5, HSPA9, HSPB1, HSPB6, HSPBAP1, HSPD1, HSPE1, HSPE1-MOB4,
HSPG2, HSPH1, HTATIP2, HTATSF1, HTD2, HTR1A, HTR2A, HTR3A, HTR3B, HTR5A, HTR6, HTRA2, HTT, HUS1, HYAL2, HYAL3, HYCC1, HYCC2, HYI, HYKK, HYLS1, HYOU1, IARS1, ICA1, ICA1L,
ICE2, ID1, ID2, ID3, ID4, IDE, IDH1, IDH2, IDH3A, IDH3B, IDH3G, IDNK, IDS, IDUA, IER5, IER5L, IFFO1, IFFO2, IFI44L, IFIH1, IFITM3, IFNA1, IFNA14, IFNA5, IFNAR1,
IFNAR2, IFNB1, IFRD1, IFRD2, IFT172, IFT22, IFT25, IFT27, IFT38, IFT46, IFT54, IFT56, IFT70A, IFT70B, IFT80, IFT88, IFTAP, IGF1R, IGF2BP1, IGF2BP2, IGF2R, IGFBP3, IGFBPL1, IGFLR1, IGFN1,
IGHMBP2, IGKV2D-40, IGLV1-44, IGLV6-57, IGLV8-61, IGSF10, IGSF8, IK, IKBKB, IKBKG, IKZF1, IKZF2, IKZF4, IL12B, IL13RA1, IL15, IL17RC, IL18, IL18R1, IL1RAP, IL1RAPL2, IL20RB, IL22, IL23R, IL5,
IL5RA, IL6ST, ILDR2, ILF2, ILKAP, ILRUN, IMMP1L, IMMP2L, IMMT, IMP4, IMPA1, IMPA2, IMPACT, IMPDH1, IMPDH2, IMPG1, INAFM1, INAVA, INCA1, ING1, ING2, ING4, ING5, INHA, INHBB,
INIP, INKA1, INKA2, INO80, INO80B, INO80B-WBP1, INO80C, INO80D, INO80E, INPP1, INPP4B, INPP5F, INPPL1, INSIG1, INSR, INSYN2B, INTS10, INTS12, INTS13, INTS14, INTS2, INTS3, INTS4, INTS5, INTS6,
INTS7, INTS8, INTS9, INTU, INVS, IP6K1, IP6K2, IPO11, IPO13, IPO4, IPO5, IPO7, IPO8, IPO9, IPPK, IQANK1, IQCB1, IQCC, IQCE, IQCF3, IQCF6, IQCH, IQCK, IQCM, IQGAP1,
IQGAP2, IQGAP3, IQSEC1, IQSEC2, IRAK1, IRAK3, IREB2, IRF2, IRF2BP2, IRF7, IRGQ, IRS2, IRX6, ISCA1, ISCA2, ISCU, ISG15, ISG20, ISG20L2, ISL1, ISL2, ISLR2, ISOC1, ISOC2, IST1,
ISY1, ISYNA1, ITFG1, ITFG2, ITGA1, ITGA11, ITGA2, ITGA3, ITGA5, ITGA6, ITGA7, ITGAE, ITGAM, ITGB1, ITGB1BP1, ITGB3BP, ITGB7, ITIH5, ITK, ITPKC, ITPR1, ITPR2, ITPRID2, ITPRIP, ITPRIPL2,
ITSN1, ITSN2, IVD, IVNS1ABP, IZUMO4, JADE1, JAK1, JAKMIP1, JAM3, JARID2, JCAD, JKAMP, JMJD4, JMJD6, JMJD7, JMJD8, JMY, JOSD1, JOSD2, JPH2, JPH3, JPT1, JPT2, JRK, JUN,
JUND, JUP, KANK2, KANK3, KANSL1, KANSL1L, KANSL2, KANSL3, KANTR, KARS1, KAT14, KAT2B, KAT5, KAT6B, KAT7, KATNA1, KATNAL2, KATNBL1, KATNIP, KAZALD1, KAZN, KBTBD3, KBTBD4, KBTBD6, KBTBD7,
KCNA6, KCNAB1, KCNAB2, KCNB1, KCNC1, KCNC2, KCNC3, KCNC4, KCNG1, KCNG2, KCNG3, KCNH2, KCNH3, KCNH4, KCNH6, KCNIP2, KCNIP3, KCNJ1, KCNJ11, KCNJ13, KCNJ16, KCNJ2, KCNJ5-AS1, KCNK1, KCNK12,
KCNK13, KCNK2, KCNK3, KCNK5, KCNQ2, KCNS2, KCNT1, KCTD10, KCTD11, KCTD13, KCTD14, KCTD17, KCTD18, KCTD2, KCTD20, KCTD21, KCTD3, KCTD4, KCTD5, KCTD8, KCTD9, KDELR3, KDM1A, KDM2A, KDM2B,
KDM3A, KDM3B, KDM4B, KDM4C, KDM4D, KDM5A, KDM5B, KDM5C, KDM6A, KDM6B, KDM7A, KDM8, KDSR, KEAP1, KGD4, KHDRBS1, KHDRBS2, KHDRBS3, KHK, KHNYN, KHSRP, KIAA0319, KIAA0319L, KIAA0513, KIAA0586,
KIAA0753, KIAA0825, KIAA0930, KIAA1143, KIAA1217, KIAA1328, KIAA1549, KIAA1586, KIAA1614, KIAA1671, KICS2, KIDINS220, KIF14, KIF15, KIF17, KIF18B, KIF1A, KIF1B, KIF1C, KIF20A, KIF21A, KIF22, KIF26A, KIF27, KIF2A,
KIF2C, KIF3B, KIF3C, KIF5B, KIF5C, KIF6, KIF7, KIF9, KIFC1, KIFC2, KIN, KIRREL1, KITLG, KLC1, KLC2, KLF10, KLF11, KLF12, KLF3, KLF4, KLF5, KLF6, KLHDC1, KLHDC10, KLHDC4,
KLHDC8B, KLHDC9, KLHL10, KLHL11, KLHL12, KLHL17, KLHL18, KLHL2, KLHL20, KLHL21, KLHL23, KLHL24, KLHL25, KLHL27, KLHL28, KLHL32, KLHL42, KLHL7, KLLN, KLRG1, KMT2A, KMT2B, KMT2C, KMT2D, KMT2E,
KMT5A, KMT5B, KMT5C, KNL1, KNOP1, KPNA1, KPNA2, KPNA3, KPNA5, KPNB1, KPTN, KRABD2, KRABD3, KRAS, KRCC1, KREMEN2, KRIT1, KRR1, KRT10, KRT10-AS1, KRT19, KRT7, KRT8, KRT81, KRT86,
KRTAP12-2, KRTAP19-1, KRTAP2-3, KRTAP2-4, KRTAP20-4, KRTAP21-2, KRTAP25-1, KRTAP4-9, KSR1, KTI12, KTN1, KXD1, KYAT1, KYAT3, KYNU, L1TD1, L3HYPDH, L3MBTL4, LACC1, LACTB, LACTB2, LAD1, LAMA3, LAMA4, LAMB1,
LAMC1, LAMC2, LAMC3, LAMP1, LAMTOR1, LAMTOR2, LANCL2, LAP3, LAPTM4A, LARGE2, LARP7, LARS1, LARS2, LASP1, LATS1, LBH, LBHD1, LBR, LCE2A, LCE3E, LCE4A, LCK, LCN8, LCNL1, LCOR,
LCORL, LCP1, LCP2, LDAH, LDB1, LDHA, LDHB, LDLRAD3, LEKR1, LEMD2, LEMD3, LENG8, LEPR, LEPROT, LEPROTL1, LETM1, LETMD1, LGALS1, LGALS3BP, LGALS8, LGI2, LGI3, LGR5, LGR6, LHFPL3,
LHFPL4, LHFPL5, LHFPL6, LHPP, LHX2, LHX3, LHX6, LHX8, LIAS, LIAT1, LIFR, LIG1, LIG3, LIG4, LIMA1, LIMCH1, LIMD1, LIMK1, LIMS1, LIMS2, LIN28B, LIN54, LIN7C, LIN9, LINC02914,
LINC02961, LINGO1, LINS1, LIPA, LIPG, LIPM, LIPT2, LITAF, LIX1L, LLGL1, LLGL2, LMAN1, LMAN2, LMBR1, LMBR1L, LMBRD1, LMCD1, LMF1, LMF2, LMNA, LMNB1, LMNTD1, LMO1, LMO4, LMO7,
LMOD2, LMTK2, LMX1B, LNPEP, LNPK, LNX1, LNX2, LONP1, LONRF2, LOX, LOXL1, LOXL3, LPAR1, LPAR5, LPCAT3, LPCAT4, LPGAT1, LPIN1, LRAT, LRATD1, LRATD2, LRBA, LRCH1, LRCH2, LRCH3,
LRCH4, LRFN4, LRIF1, LRIG1, LRIG2, LRIG3, LRMDA, LRP10, LRP11, LRP12, LRP2, LRP2BP, LRP3, LRP6, LRPAP1, LRPPRC, LRRC1, LRRC10B, LRRC14, LRRC17, LRRC19, LRRC20, LRRC24, LRRC27, LRRC28,
LRRC31, LRRC37A, LRRC37A3, LRRC37B, LRRC40, LRRC41, LRRC42, LRRC45, LRRC46, LRRC47, LRRC49, LRRC52, LRRC57, LRRC59, LRRC61, LRRC63, LRRC7, LRRC74B, LRRC75B, LRRC8A, LRRC8D, LRRCC1, LRRD1, LRRFIP1, LRRFIP2,
LRRIQ1, LRRIQ3, LRRN4, LRTOMT, LSG1, LSM1, LSM10, LSM11, LSM12, LSM14A, LSM14B, LSM4, LSM5, LSM7, LSM8, LSP1, LSR, LTA4H, LTAP1, LTBP1, LTBP3, LTBP4, LTN1, LTO1, LTV1,
LUC7L, LUC7L2, LUC7L3, LUM, LUZP1, LVRN, LYAR, LYNX1, LYPD1, LYPD5, LYPLA1, LYPLA2, LYRM1, LYRM2, LYRM4, LYSET, LYSMD1, LYSMD2, LYSMD4, LYST, LZIC, LZTFL1, LZTR1, LZTS1, LZTS2,
LZTS3, M6PR, MAB21L3, MAB21L4, MACF1, MACIR, MACO1, MACROD1, MACROH2A1, MAD1L1, MAD2L1BP, MAD2L2, MADD, MAEA, MAEL, MAF, MAF1, MAFA, MAFB, MAFF, MAFG, MAFK, MAGEB2, MAGED1, MAGEE2,
MAGEF1, MAGI1, MAGI2, MAGI3, MAGOH, MAGOHB, MAIP1, MAK16, MAL2, MALSU1, MALT1, MAML1, MAML3, MAMSTR, MAN1A2, MAN1B1, MAN2A2, MAN2B1, MAN2B2, MAN2C1, MANBAL, MANEA, MANEAL, MANSC1, MAP1LC3B,
MAP2, MAP2K1, MAP2K2, MAP2K3, MAP2K5, MAP2K6, MAP3K1, MAP3K11, MAP3K12, MAP3K13, MAP3K14, MAP3K15, MAP3K2, MAP3K21, MAP3K3, MAP3K4, MAP3K5, MAP3K7, MAP3K7CL, MAP3K9, MAP4, MAP4K2, MAP4K3, MAP4K4, MAP4K5,
MAP6D1, MAP7, MAP7D1, MAP7D3, MAP9, MAPDA, MAPK1, MAPK10, MAPK11, MAPK12, MAPK14, MAPK1IP1L, MAPK3, MAPK6, MAPK8, MAPK8IP1, MAPK8IP2, MAPK8IP3, MAPK9, MAPKAP1, MAPKAPK3, MAPKAPK5, MAPKBP1, MAPRE1, MAPRE3,
MAPT, MARCHF10, MARCHF11, MARCHF2, MARCHF3, MARCHF4, MARCHF5, MARCHF6, MARCHF7, MARCHF8, MARCHF9, MARCKS, MARF1, MARK1, MARK3, MARK4, MASP2, MAST2, MAST3, MAST4, MASTL, MAT2B, MATCAP1, MATCAP2, MATR3,
MAU2, MAX, MAZ, MBD1, MBD2, MBD3L1, MBD4, MBD5, MBD6, MBIP, MBLAC2, MBNL1, MBNL2, MBNL3, MBOAT2, MBTD1, MBTPS1, MC5R, MCAT, MCC, MCCC1, MCEE, MCF2, MCF2L2, MCFD2,
MCHR2, MCM3, MCM3AP, MCM4, MCM5, MCM7, MCM9, MCMBP, MCOLN1, MCOLN3, MCPH1, MCRIP1, MCRIP2, MCRS1, MCTS1, MCU, MDC1, MDGA2, MDH1, MDH1B, MDH2, MDM2, MDM4, MDN1, MDP1,
MEAK7, MECOM, MECP2, MECR, MED10, MED12L, MED13, MED13L, MED14, MED15, MED16, MED17, MED18, MED19, MED22, MED23, MED26, MED28, MED29, MED30, MED31, MED4, MED9, MEF2A, MEF2B,
MEF2C, MEF2D, MEGF10, MEGF8, MEGF9, MEIS1, MEIS2, MEMO1, MEN1, MERTK, MESD, MEST, MET, METAP2, METRN, METRNL, METTL1, METTL13, METTL15, METTL17, METTL21A, METTL22, METTL23, METTL25, METTL25B,
METTL26, METTL2A, METTL2B, METTL3, METTL5, METTL6, METTL9, MEX3A, MEX3C, MFAP3, MFAP3L, MFF, MFGE8, MFN2, MFNG, MFSD1, MFSD11, MFSD12, MFSD2A, MFSD6, MFSD8, MGAM, MGAT2, MGAT4A, MGAT4B,
MGRN1, MGST3, MIA2, MIA3, MIB1, MIB2, MICAL2, MICAL3, MICALL1, MICALL2, MICB, MICOS10, MICOS10-NBL1, MICOS13, MICU2, MIDN, MIEF2, MIER2, MIER3, MIF4GD, MIGA1, MIIP, MIMS1, MIMS2, MINAR2,
MINDY1, MINDY3, MINK1, MIPEP, MIPOL1, MIR9-1HG, MIS12, MIS18A, MIS18BP1, MITD1, MITF, MIX23, MKI67, MKNK1, MKNK2, MKRN1, MKRN2, MKRN3, MKS1, MLEC, MLF1, MLLT1, MLLT10, MLLT3, MLLT6,
MLST8, MLXIP, MLXIPL, MLYCD, MMACHC, MMADHC, MME, MMP10, MMP13, MMP15, MMP17, MMP23B, MMP24OS, MMRN2, MMS22L, MMUT, MN1, MNAT1, MND1, MNMIP1, MNS1, MNT, MNX1, MOB1A, MOB1B,
MOB3A, MOB3B, MOB3C, MOB4, MOBP, MOCS2, MOGS, MON1A, MON1B, MON2, MORC2, MORC4, MORF4L1, MORF4L2, MORN1, MORN2, MORN4, MORN5, MOSMO, MOSPD2, MOSPD3, MOV10L1, MPDU1, MPHOSPH10, MPHOSPH6,
MPHOSPH8, MPHOSPH9, MPI, MPLKIP, MPND, MPP1, MPP2, MPP3, MPPE1, MPST, MPV17L2, MPZ, MPZL1, MPZL3, MR1, MRC2, MREG, MRFAP1, MRFAP1L1, MRM1, MRM2, MRM3, MROH1, MROH8, MRPL1,
MRPL10, MRPL11, MRPL12, MRPL13, MRPL15, MRPL16, MRPL17, MRPL18, MRPL19, MRPL20, MRPL21, MRPL22, MRPL27, MRPL28, MRPL3, MRPL30, MRPL32, MRPL33, MRPL34, MRPL35, MRPL36, MRPL37, MRPL38, MRPL39, MRPL4,
MRPL40, MRPL43, MRPL44, MRPL46, MRPL47, MRPL48, MRPL50, MRPL51, MRPL52, MRPL54, MRPL55, MRPL57, MRPL58, MRPL9, MRPS11, MRPS14, MRPS15, MRPS16, MRPS17, MRPS18A, MRPS18C, MRPS2, MRPS22, MRPS23, MRPS25,
MRPS27, MRPS28, MRPS30, MRPS31, MRPS33, MRPS34, MRPS35, MRPS5, MRPS6, MRPS7, MRS2, MRTFA, MRTO4, MSANTD2, MSANTD3, MSANTD4, MSC, MSH6, MSI1, MSI2, MSL2, MSLN, MSMO1, MSMP, MSRB1,
MSS51, MST1, MSTO1, MT-ATP6, MT-ATP8, MT-CO1, MT-CO2, MT-CYB, MT-ND3, MT-ND4, MT-ND4L, MT-ND5, MT-ND6, MT1F, MT1X, MTA1, MTA3, MTAP, MTARC1, MTBP, MTCH1, MTCH2, MTCL1, MTDH, MTERF1,
MTERF2, MTERF3, MTERF4, MTF1, MTF2, MTFMT, MTFR1, MTFR1L, MTG2, MTHFD2, MTHFD2L, MTHFR, MTHFS, MTHFSD, MTIF2, MTIF3, MTLN, MTM1, MTMR1, MTMR11, MTMR12, MTMR14, MTMR4, MTMR7, MTMR9,
MTNAP1, MTOR, MTR, MTRES1, MTREX, MTRF1, MTRF1L, MTRFR, MTRR, MTSS1, MTSS2, MTTP, MTUS1, MTUS2, MTX1, MTX2, MTX3, MUL1, MUTYH, MVK, MXD1, MXD4, MXI1, MYB, MYBBP1A,
MYBL1, MYBL2, MYBPC1, MYC, MYCBP, MYCBP2, MYCN, MYDGF, MYEOV, MYG1, MYH10, MYH14, MYH15, MYH9, MYL11, MYL12B, MYL5, MYL6, MYL6B, MYLK, MYNN, MYO15B, MYO18A, MYO18B, MYO1A,
MYO1B, MYO1D, MYO1E, MYO1F, MYO1H, MYO5A, MYO5C, MYO6, MYO9A, MYO9B, MYOM2, MYOM3, MYORG, MYPOP, MYRF, MYSM1, MZF1, MZT1, N4BP1, N4BP2L2, NAA15, NAA38, NAA40, NAA50, NAA60,
NAA80, NAALADL2, NAB1, NAB2, NABP1, NACAD, NACC1, NADK, NADK2, NADSYN1, NAGK, NAGLU, NAGPA, NAIF1, NALF1, NANOS1, NANP, NANS, NAP1L1, NAPA, NAPB, NAPEPLD, NAPRT, NAPSA, NARF,
NARS1, NARS2, NASP, NAT16, NAT8, NAT9, NATD1, NAV2, NAV3, NAXD, NAXE, NBDY, NBEA, NBEAL1, NBEAL2, NBL1, NBN, NBPF1, NBPF12, NBPF15, NCALD, NCAM1, NCAPD2, NCAPG, NCAPG2,
NCAPH, NCAPH2, NCBP2, NCBP2AS2, NCBP2L, NCDN, NCK1, NCKAP1, NCKIPSD, NCLN, NCOA2, NCOA3, NCOA4, NCOA5, NCOA6, NCOA7, NCOR1, NCOR2, NCS1, NDC1, NDE1, NDEL1, NDFIP1, NDFIP2, NDNF,
NDOR1, NDRG1, NDST1, NDST3, NDST4, NDUFA10, NDUFA11, NDUFA12, NDUFA13, NDUFA2, NDUFA3, NDUFA5, NDUFA6, NDUFA7, NDUFA8, NDUFA9, NDUFAB1, NDUFAF1, NDUFAF4, NDUFAF5, NDUFAF6, NDUFAF8, NDUFB1, NDUFB10, NDUFB3,
NDUFB5, NDUFB7, NDUFB8, NDUFB9, NDUFC1, NDUFC2, NDUFC2-KCTD14, NDUFS2, NDUFS3, NDUFS4, NDUFS6, NDUFS7, NDUFS8, NDUFV3, NECAB2, NECAB3, NECAP1, NECTIN2, NECTIN3, NEDD1, NEDD4, NEDD4L, NEFM, NEGR1, NEIL1,
NEIL2, NEK10, NEK2, NEK4, NEK9, NELFA, NELFB, NELFCD, NELL1, NELL2, NEMF, NEMP1, NEMP2, NENF, NEO1, NET1, NEU1, NEU3, NEU4, NEURL2, NEURL4, NEUROD4, NEUROG2, NEXMIF, NF1,
NF2, NFAT5, NFATC2, NFATC2IP, NFATC3, NFATC4, NFE2, NFE2L1, NFE2L2, NFIA, NFIB, NFIC, NFIL3, NFIX, NFKB1, NFKB2, NFKBIA, NFKBIB, NFKBID, NFKBIL1, NFKBIZ, NFS1, NFU1, NFX1, NFXL1,
NFYC, NGDN, NGEF, NGFR, NGLY1, NHEJ1, NHLRC2, NHLRC3, NHS, NHSL3, NIBAN3, NICOL1, NID1, NID2, NIF3L1, NIFK, NIN, NINJ2, NINL, NIP7, NIPAL1, NIPAL3, NIPBL, NIPSNAP1, NIPSNAP2,
NISCH, NKAIN1, NKAIN3, NKAIN4, NKAP, NKAPD1, NKIRAS1, NKIRAS2, NKTR, NKX2-5, NKX3-2, NLGN1, NLK, NLN, NLRP1, NMBR, NMD3, NME1, NME2, NME4, NME6, NME7, NME9, NMNAT1, NMRAL1,
NMRK2, NMT1, NMT2, NNMT, NOB1, NOC3L, NOC4L, NOCT, NOD1, NOL11, NOL12, NOL4, NOL4L, NOL7, NOL8, NOL9, NOLC1, NOM1, NOMO1, NOP10, NOP14, NOP16, NOP2, NOP53, NOP56,
NOP9, NOSIP, NOSTRIN, NOTCH2NLA, NOTUM, NOVA1, NOX1, NOX5, NOXA1, NOXO1, NPAS1, NPAT, NPC2, NPDC1, NPEPL1, NPEPPS, NPFF, NPHP1, NPHP3, NPHP4, NPHS1, NPL, NPLOC4, NPM1, NPNT,
NPPB, NPR3, NPRL2, NPRL3, NPTN, NQO2, NR1D1, NR1H2, NR1H3, NR2C1, NR2F1, NR2F2, NR2F6, NR3C1, NR3C2, NR4A1, NR4A2, NR4A3, NR6A1, NRAS, NRBF2, NRBP1, NRBP2, NRDE2, NRF1,
NRG1, NRG2, NRG4, NRIP1, NRL, NRN1, NRN1L, NRP1, NRSN1, NRSN2, NRXN2, NSA2, NSD1, NSD2, NSD3, NSFL1C, NSG2, NSL1, NSMAF, NSMCE2, NSMCE3, NSMCE4A, NSMF, NSUN2, NSUN4,
NSUN6, NT5C, NT5C2, NT5C3A, NT5C3B, NT5DC1, NT5DC2, NT5DC3, NT5M, NTAQ1, NTHL1, NTMT1, NTMT2, NTN1, NTN4, NTPCR, NUB1, NUBP1, NUBP2, NUBPL, NUCB2, NUCKS1, NUDC, NUDCD1, NUDCD3,
NUDT1, NUDT10, NUDT15, NUDT16, NUDT2, NUDT21, NUDT3, NUDT4, NUDT4B, NUDT5, NUDT7, NUDT9, NUF2, NUFIP2, NUMA1, NUMB, NUMBL, NUP107, NUP133, NUP153, NUP155, NUP188, NUP205, NUP214, NUP35,
NUP37, NUP43, NUP54, NUP58, NUP62CL, NUP85, NUP93, NUP98, NUS1, NUSAP1, NUTF2, NUTM1, NXF1, NXF3, NXPE3, NXPH1, NXT1, NXT2, NYAP2, OAS3, OASL, OAT, OAZ2, OAZ3, OBSL1,
OCA2, OCC1, OCEL1, ODAD3, ODAM, ODC1, ODF2, ODF2L, ODR4, OFCC1, OFD1, OGA, OGDH, OGDHL, OGFOD3, OGG1, OGT, OIP5, OLA1, OLFM2, OLFM3, OLFML3, ONECUT2, OPA1, OPN3,
OPN4, OPRL1, OPRM1, OR8S1, ORAI2, ORAI3, ORC2, ORC3, ORC4, ORC6, ORMDL1, ORMDL3, OSBP2, OSBPL10, OSBPL1A, OSBPL2, OSBPL3, OSBPL7, OSBPL8, OSBPL9, OSCAR, OSER1, OST4, OSTM1, OTOA,
OTOP2, OTUB1, OTUD1, OTUD3, OTUD5, OTUD6B, OTUD7A, OTUD7B, OTULINL, OTX1, OVCA2, OXA1L, OXCT1, OXLD1, OXNAD1, OXR1, OXSM, OXSR1, P2RX4, P2RX5, P2RX6, P3H2, P3H3, P3H4, P4HA1,
P4HB, PA2G4, PAAF1, PAAT, PABIR1, PABIR2, PABIR3, PABPC1, PABPN1, PACC1, PACRGL, PACS1, PACSIN2, PACSIN3, PADI1, PADI2, PAF1, PAFAH1B1, PAFAH1B2, PAFAH1B3, PAFAH2, PAGR1, PAICS, PAIP1, PAIP2,
PAK1, PAK2, PAK3, PALB2, PALLD, PALM2AKAP2, PALS1, PALS2, PAM, PAMR1, PAN3, PANK2, PANK3, PANK4, PANX1, PANX2, PAPSS1, PAQR4, PAQR5, PAQR8, PAQR9, PARD3, PARD3B, PARD6A, PARK7,
PARL, PARN, PARP1, PARP16, PARP4, PARP6, PARP8, PARPBP, PASK, PATJ, PATL1, PATL2, PATZ1, PAWR, PAX2, PAX9, PAXBP1, PAXIP1, PBK, PBLD, PBOV1, PBRM1, PBX1, PBX3, PBX4,
PC, PCBD1, PCBD2, PCBP1, PCBP2, PCBP3, PCBP4, PCCA, PCCB, PCDH1, PCDH15, PCDH18, PCDH8, PCDH9, PCDHAC1, PCDHAC2, PCDHGB7, PCED1A, PCGF1, PCGF3, PCGF5, PCGF6, PCID2, PCIF1, PCK1,
PCLAF, PCLO, PCM1, PCMT1, PCMTD1, PCMTD2, PCNA, PCNP, PCNX1, PCNX2, PCNX3, PCNX4, PCOLCE2, PCSK1, PCSK1N, PCSK2, PCSK4, PCSK5, PCSK6, PCTP, PCYOX1, PCYOX1L, PCYT1A, PCYT1B, PCYT2,
PDAP1, PDCD10, PDCD11, PDCD2, PDCD2L, PDCD5, PDCD6, PDCD6IP, PDCD7, PDCL, PDCL2, PDE10A, PDE11A, PDE12, PDE1A, PDE1B, PDE3A, PDE4A, PDE4B, PDE4C, PDE4D, PDE5A, PDE6D, PDE7A, PDE7B,
PDE8A, PDF, PDGFC, PDHB, PDHX, PDIA3, PDIK1L, PDK1, PDK2, PDLIM5, PDLIM7, PDP1, PDP2, PDPK1, PDPR, PDRG1, PDS5A, PDS5B, PDSS1, PDXDC1, PDXK, PDZD2, PDZD4, PDZD7, PDZRN3,
PEA15, PEAK1, PEAK3, PECR, PEDS1, PEDS1-UBE2V1, PEF1, PELI1, PELO, PELP1, PEMT, PEPD, PER1, PER2, PER3, PES1, PET100, PET117, PEX1, PEX11B, PEX11G, PEX13, PEX14, PEX16, PEX2,
PEX3, PEX5, PEX5L, PEX6, PEX7, PFAS, PFDN1, PFDN4, PFKFB3, PFKM, PFKP, PFN2, PGAM1, PGAM5, PGAP2, PGAP3, PGAP4, PGAP6, PGBD2, PGBD3, PGBD4, PGBD5, PGD, PGGT1B, PGK1,
PGLS, PGM2, PGM2L1, PGM5, PGPEP1, PGS1, PHACTR1, PHACTR2, PHACTR4, PHAF1, PHAX, PHB1, PHB2, PHC1, PHC2, PHETA1, PHF1, PHF10, PHF12, PHF13, PHF20L1, PHF21A, PHF23, PHF3, PHF5A,
PHF6, PHF7, PHF8, PHGDH, PHIP, PHKA2, PHKB, PHKG2, PHLDB2, PHLPP1, PHOSPHO1, PHOSPHO2, PHPT1, PHTF1, PHTF2, PHYH, PI4KA, PIANP, PIAS1, PIAS2, PIAS3, PIAS4, PIDD1, PIERCE1, PIERCE2,
PIEZO1, PIF1, PIGB, PIGBOS1, PIGC, PIGF, PIGG, PIGH, PIGK, PIGL, PIGM, PIGO, PIGP, PIGQ, PIGS, PIGT, PIGU, PIGV, PIGX, PIH1D1, PIH1D2, PIK3C2A, PIK3C3, PIK3CD, PIK3IP1,
PIK3R1, PIK3R2, PIK3R3, PIKFYVE, PIM1, PIM2, PIMREG, PINK1, PINX1, PIP4K2A, PIP4K2B, PIP4K2C, PIP4P2, PIP5K1A, PIP5KL1, PIPOX, PISD, PITPNM1, PITX1, PITX2, PITX3, PIWIL2, PIWIL4, PJVK, PKDCC,
PKHD1, PKIA, PKM, PKMYT1, PKNOX1, PKNOX2, PKP4, PLA2G15, PLA2G4A, PLA2G4B, PLA2G4C, PLA2G6, PLAC8, PLAG1, PLAGL1, PLAGL2, PLBD2, PLCB2, PLCB4, PLCD1, PLCE1, PLCG1, PLCH1, PLCH2, PLCL1,
PLCL2, PLD1, PLD3, PLD6, PLEC, PLEK2, PLEKHA1, PLEKHA2, PLEKHA3, PLEKHA4, PLEKHA7, PLEKHA8, PLEKHB2, PLEKHF2, PLEKHG1, PLEKHG2, PLEKHG3, PLEKHG5, PLEKHH1, PLEKHH2, PLEKHM3, PLEKHO1, PLEKHO2, PLG, PLIN3,
PLK1, PLK2, PLK3, PLK4, PLK5, PLOD2, PLOD3, PLP1, PLPBP, PLPP1, PLPP3, PLPP4, PLPP5, PLPP6, PLRG1, PLS1, PLS3, PLSCR3, PLSCR4, PLXDC1, PLXNA3, PLXNB2, PLXNB3, PM20D2, PMAIP1,
PMEL, PMEPA1, PMFBP1, PMM1, PMM2, PMPCA, PMS1, PMVK, PNCK, PNISR, PNKD, PNLIPRP1, PNMA2, PNN, PNO1, PNPLA4, PNPLA6, PNPLA7, PNPLA8, PNPO, PNPT1, PNRC2, POC1B, POC1B-GALNT4, PODNL1,
PODXL, POFUT1, POFUT2, POFUT3, POFUT4, POGK, POGLUT1, POGLUT3, POGZ, POLA2, POLD2, POLD3, POLDIP2, POLE, POLE2, POLE4, POLG, POLG2, POLH, POLI, POLK, POLL, POLM, POLR1B, POLR1C,
POLR1D, POLR1F, POLR1G, POLR2C, POLR2D, POLR2E, POLR2F, POLR2G, POLR2I, POLR2J3, POLR2K, POLR2L, POLR2M, POLR3B, POLR3D, POLR3E, POLR3G, POLR3H, POM121, POM121C, POMGNT1, POMGNT2, POMP, POMT1, PON2,
POP1, POP4, POPDC3, POR, POT1, POU1F1, POU2F1, POU2F3, POU3F1, POU4F1, POU4F3, POU6F1, POU6F2, PPA1, PPA2, PPARG, PPBP, PPCDC, PPCS, PPEF1, PPFIA1, PPFIA2, PPFIA4, PPFIBP1, PPHLN1,
PPIA, PPIB, PPIC, PPID, PPIE, PPIG, PPIH, PPIL2, PPIL3, PPIL4, PPIL6, PPIP5K2, PPM1A, PPM1B, PPM1D, PPM1F, PPM1G, PPM1H, PPM1J, PPM1K, PPM1L, PPM1N, PPME1, PPOX, PPP1CB,
PPP1R12A, PPP1R12B, PPP1R13B, PPP1R13L, PPP1R14A, PPP1R14B, PPP1R15B, PPP1R16A, PPP1R21, PPP1R26, PPP1R35, PPP1R3B, PPP1R3E, PPP1R42, PPP1R7, PPP1R8, PPP1R9A, PPP1R9B, PPP2CA, PPP2CB, PPP2R2A, PPP2R3A, PPP2R3B, PPP2R3C, PPP2R5A,
PPP2R5B, PPP2R5C, PPP2R5E, PPP3CA, PPP3CB, PPP3R1, PPP4C, PPP4R1, PPP4R3A, PPP4R3B, PPP4R4, PPP5D1P, PPP6R1, PPP6R3, PPRC1, PPT1, PQBP1, PRAME, PRC1, PRCC, PRDM1, PRDM10, PRDM11, PRDM12, PRDM2,
PRDM4, PRDM5, PRDM8, PRDX1, PRDX2, PRDX3, PRDX4, PREB, PRELID1, PRELID2, PRELID3A, PRELID3B, PREPL, PREX1, PRH1, PRICKLE4, PRIM1, PRKAA1, PRKAA2, PRKAB1, PRKAB2, PRKACA, PRKACB, PRKAG1, PRKAG2,
PRKAR1A, PRKAR1B, PRKAR2B, PRKCA, PRKCG, PRKCH, PRKCSH, PRKD2, PRKDC, PRKG1, PRKN, PRKRA, PRKRIP1, PRLH, PRLHR, PRM3, PRMT1, PRMT2, PRMT5, PRMT7, PRMT8, PRMT9, PRNP, PRNT, PROCA1,
PROKR1, PRORP, PROS1, PROSER1, PROSER3, PRP4K, PRPF3, PRPF31, PRPF38A, PRPF39, PRPF4, PRPF40A, PRPF40B, PRPF6, PRPF8, PRPS1L1, PRPS2, PRPSAP1, PRR11, PRR14, PRR14L, PRR19, PRR29, PRR3, PRR32,
PRR4, PRR7, PRRC1, PRRC2A, PRRC2C, PRRG2, PRRT2, PRSS23, PRSS27, PRSS37, PRTFDC1, PRTN3, PRUNE1, PRUNE2, PRXL2A, PRXL2B, PRXL2C, PSAT1, PSCA, PSD, PSD3, PSEN1, PSEN2, PSG11, PSG5,
PSIP1, PSKH1, PSMA1, PSMA2, PSMA4, PSMA7, PSMA8, PSMB5, PSMB8, PSMB9, PSMC1, PSMC2, PSMC3IP, PSMC4, PSMC5, PSMD1, PSMD10, PSMD11, PSMD12, PSMD13, PSMD14, PSMD2, PSMD3, PSMD4, PSMD5,
PSMD6, PSMD7, PSMD9, PSME3, PSMF1, PSMG1, PSMG2, PSMG3, PSMG4, PSPH, PSTK, PTAR1, PTBP1, PTBP2, PTBP3, PTCD1, PTCD2, PTCH1, PTDSS1, PTDSS2, PTEN, PTGER4, PTGES2, PTGES3, PTGES3L,
PTGFR, PTGFRN, PTGS2, PTH2R, PTK2, PTK2B, PTK6, PTMA, PTMS, PTOV1, PTP4A1, PTP4A2, PTPA, PTPMT1, PTPN1, PTPN11, PTPN12, PTPN13, PTPN14, PTPN18, PTPN21, PTPN23, PTPN4, PTPN9, PTPRD,
PTPRE, PTPRG, PTPRH, PTPRK, PTPRN, PTPRN2, PTPRR, PTPRS, PTPRZ1, PTRH1, PTRHD1, PTS, PTTG1, PTTG1IP, PUF60, PUM1, PUM3, PURA, PURB, PUS1, PUS10, PUS3, PUSL1, PVRIG, PWP1,
PWWP2A, PWWP2B, PWWP3A, PWWP3B, PXDNL, PXK, PXMP2, PXMP4, PXT1, PYCR1, PYCR2, PYCR3, PYGB, PYGL, PYGO1, PYGO2, PYM1, PYROXD1, PYURF, QARS1, QKI, QPRT, QRICH1, QSER1, QSOX1,
QTGAL, QTMAN, QTRT1, QTRT2, R3HCC1, R3HCC1L, R3HDM2, RAB10, RAB11B, RAB11FIP2, RAB11FIP5, RAB12, RAB13, RAB14, RAB15, RAB17, RAB18, RAB1A, RAB21, RAB22A, RAB24, RAB27A, RAB27B, RAB28, RAB2A,
RAB2B, RAB30, RAB31, RAB32, RAB34, RAB35, RAB38, RAB39A, RAB3A, RAB3C, RAB3D, RAB3GAP2, RAB3IL1, RAB40AL, RAB40B, RAB40C, RAB4A, RAB4B, RAB5A, RAB5B, RAB5C, RAB5IF, RAB6A, RAB6B, RAB7A,
RAB7B, RAB8A, RAB8B, RABEP1, RABEP2, RABEPK, RABGAP1L, RABGGTA, RABGGTB, RABIF, RABL2A, RAC1, RAC3, RAD1, RAD17, RAD18, RAD21, RAD23A, RAD23B, RAD50, RAD51AP1, RAD51AP2, RAD51B, RAD51C, RAD51D,
RAD52, RAD54B, RAD54L, RAD9A, RAD9B, RADIL, RAET1E, RAET1G, RAF1, RAG1, RALA, RALB, RALBP1, RALGAPA1, RALGDS, RALGPS1, RAMAC, RAN, RANBP1, RANBP10, RANBP17, RANBP2, RANBP3, RANBP6, RANBP9
